Organism: Candidozyma auris
Source: Gene Ontology annotations
Aspect: cellular component
Evidence codes: IEA electronic annotation

Genes annotated directly: located in, IEA (15):
- B9J08_000862
- B9J08_001644
- B9J08_002984
- B9J08_005476
- B9J08_001693
- B9J08_005515
- B9J08_000570
- MEC1 (protein kinase MEC1)
- B9J08_002675
- MEC3 (Mec3p)
- B9J08_001960
- B9J08_000412
- B9J08_005411
- B9J08_001675
- B9J08_001236

Further genes annotated to more specific terms (1):
B9J08_004302

GO term: chromosome, telomeric repeat region
A complex of DNA and protein that seals the end of a chromosome. The telomeric repeat DNA consists of simple tandemly repeated sequences specific for each species. Typically one strand is G-rich and the other C-rich. The G-rich strand forms a 3'-terminal overhang, the length of which varies with species. The single strand overhang is bound by a variety of proteins, including telomere capping proteins that bind to the single-stranded DNA and seal the telomeric loop.
Identifier: GO:0140445
Parent terms: is a chromosome, telomeric region
Child terms with annotated genes: telomere cap complex (1)
